# congenital dyserythropoietic anemia type II

Organism: Xenopus tropicalis
Source: Alliance of Genome Resources disease annotations
Evidence codes: IEA electronic annotation

A congenital dyserythropoietic anemia characterized by mild to severe anemia, bi- and multinucleated erythroblasts in bone marrow, jaundice and splenomegaly and may lead to liver iron overload and gallstones that has material basis in homozygous or compound heterozygous mutation in the SEC23B gene on chromosome 20p11.23.

Associated genes (2):
- sec23a (Sec23 homolog A, COPII coat complex component): implicated via orthology, IEA based on SEC23 (Sce)
- sec23b (Sec23 homolog B, COPII coat complex component): implicated via orthology, IEA based on SEC23 (Sce), SEC23B (Hsa)

Identifier: DOID:0111401
Synonyms: CDA II; CDAN2; CDA type 2; CDA type II; congenital dyserythropoietic anaemia type 2; congenital dyserythropoietic anaemia type II
Parent terms: is a autosomal recessive disease; is a congenital dyserythropoietic anemia
